Organism: Xenopus laevis
Source: Xenbase phenotype annotations

Genes whose perturbation gives this phenotype (3):
- dkk1.L (dickkopf WNT signaling pathway inhibitor 1 L homeolog): mRNA injection PMID:38968117
- dkk1.S (dickkopf WNT signaling pathway inhibitor 1 S homeolog): mRNA injection PMID:38968117
- hwa.L (huluwa L homeolog): mRNA injection PMID:38968117

Phenotype: increased width of cement gland
Increased width of cement gland.
Identifier: XPO:0141827
Synonyms: wider cement gland
